NR4A2 (nuclear receptor subfamily 4 group A member 2)
Homo sapiens, ChEA3, Enrichr query co-occurrence library

Content: the 300 genes that most often appear with the factor in gene lists submitted for enrichment analysis

Co-occurring genes (299):
EGR1, FOS, NR4A1, FOSB, DUSP12, NR4A3, ATF3, JUN, JUNB, RGS2, BHLHE40, KLF4, PTGS2, EGR2, SGK1, BTG2, ZFP36, CDKN1A, DUSP6, DUSP5, GADD45B, KLF6, EGR3, DDIT4, IER3,
THBS1, TNFAIP3, FOSL2, CSRNP1, MAFF, CCN1, ID2, PPP1R15A, DUSP4, PHLDA1, NFIL3, NFKBIA, CCN2, CXCL10, NFKBIZ, SIK1, TXNIP, ADM, CXCL2, ADAMTS1, MYC, HBEGF, RHOB, SOCS3, PMAIP1,
BCL6, GEM, CEBPD, IRS2, CXCR4, PDE4B, TRIB1, HOOK2, ERRFI1, VEGFA, ZFP36L1, IL6, KLF2, GADD45A, DLEC1, IER2, CITED2, TIPARP, CCL2, RGS1, SLC2A3, NCOA3, PGAP3, RGS16, CXCL8,
PLK2, IL1B, CCND2, ID3, GATD3, BTG1, PXDN, KLF10, ANXA1, SERPINE1, CD83, MAFB, ID1, IRF1, CXXC1, MT2A, NAMPT, NDRG1, EMP1, TSC22D3, ARID5B, IGFBP3, PFKFB3, AURKB, CD44,
INSIG1, DUSP2, CEBPB, PLAUR, PRDM1, CD55, ALCAM, PLPPR3, SOCS2, CREM, VCAN, KDM6B, VIM, ETS2, INHBA, KLF9, SLC38A1, SERPINE2, HMOX1, SLC7A11, CNTN1, IGFBP5, RND3, SOX4, SERPINB8,
ICAM1, SOX9, TINAGL1, GDF15, PRNP, AREG, RGCC, G0S2, BDNF, EPAS1, MAP3K8, FN1, BIRC3, CYP1B1, THBD, CCND1, SLC7A5, AKAP12, PDK4, GADD45G, SPRY2, TENT5C, IER5, ENC1, RASD1,
RORA, ARRDC3, FOSL1, HIF1A, LIF, PTP4A3, SMIM29, ZFP36L2, ABCA1, CXCL1, PMEPA1, MAF, JUND, PTGER4, BASP1, LRIG1, ZEB2, MRTFA, CLU, LPL, ELL2, DUSP10, MEF2C, HECA, MCL1,
TENT5A, ENPP2, TGFBR3, PCDHB16, VSIG2, TGFBI, DDR2, LONP1, KLF5, TOB1, SPRY1, NFIB, ITM2C, ATP1B1, AHR, HSPA1A, IFIT3, TNFAIP6, SMAD7, NFIA, ARL4C, CD69, STC1, EFNB2, NRP1,
NEDD9, JAG1, FOXO1, EDN1, C3, S100A4, PLK3, TIMP1, LDLR, ADRB2, BMP2, GPX3, COL1A1, RUNX1, HSPB1, STAT1, MCM2, LGALS3, MARCKS, FGFR1, PLPP3, MXD1, SRGN, CA2, CEMIP2,
SLC38A2, PIK3R1, ETS1, FST, TIMP3, SOD2, DPYSL2, CD74, IGFBP4, CXCL12, COLEC11, TNC, SATB1, IFITM3, LMNA, DHRS3, CD9, HHAT, NR2F2, FABP5P1, NR2F1, MLF2, RSAD2, TRIB2, IFRD1,
DNAJB1, SDC4, ZBTB16, DDIT3, TGM2, PDE4D, KCTD12, CRIM1, ANGPTL4, GCH1, HMGCS1, NOL3, ALDH1A1, LPAR1, ANXA2, NR3C1, EGLN3, SPRY4, TNFRSF12A, PXMP2, ACTA2, PNRC1, GBP2, NELL2, EREG,
CD24, MGP, CCL5, HOOK1, PSAT1, SLC2A1, NABP1, REL, S100A10, IGFBP2, H1-2, IFIT2, HSPA5, IFITM1, CPA4, VCAM1, MARCKSL1, PRSS23, BCL3, NPPC, EPHA4, HIVEP2, GPNMB, GPRC5A
